Organism: Homo sapiens
Source: DISEASES (Jensen lab), knowledge channel; confidence from 1 to 5

Genes annotated directly (1):
- CHM (CHM Rab escort protein): confidence 5, MedlinePlus

Term: Choroideremia
An X chromosome-linked abnormality characterized by atrophy of the choroid and degeneration of the retinal pigment epithelium causing night blindness.
Identifier: DOID:9821
Synonyms: CHM; choroideremias; progressive choroidal atrophy; progressive tapetochoroidal dystrophies; progressive tapetochoroidal dystrophy; TCD
Parent terms: is a X-linked monogenic disease; is a choroid disease; is a retinal degeneration; is a Hereditary Eye Diseases
